Set: protein heterodimerization activity (GO:0046982)
Species: Caenorhabditis elegans
Database: WormEnrichr library GO Molecular Function 2018
Set type: genes annotated to a Gene Ontology molecular function

Genes (11):
mdl-1 hlh-2 hlh-3 ced-9 daf-37 pola-1 daf-38 lin-32 div-1 rbg-2 mxl-1
